Transcription factor: ELF3 (E74 like ETS transcription factor 3)
Species: Homo sapiens
Database: ChEA3 tissue library, skin
Content: genes co-expressed with the factor in samples of this tissue

Co-expressed genes (300):
DUOX2 DUOXA2 OLFM4 WFDC2 MMP7 SLC44A4 SLC14A1 TFF1 MUC20 TRIM31 BMP2 FOXA1 TMPRSS2 TJP3 MUC4 TMPRSS4 ADGRF1 MUC16 MMP13 HLA-J NCOA7 SCGB3A1 SCGB1A1 MACC1 SLC34A2
WFDC6 DNAH5 SCNN1G CP WDR38 CXCL17 CCDC187 CLDN4 PLEKHG7 VWA3B ALDH1A3 CLDN7 WDR49 CFAP47 KCNK1 MUC1 STOML3 C1orf87 ERICH3 LCN2 CEACAM5 SERPINI2 CAPN13 RP1 HMGB3P7
DRC1 ANKRD66 DTHD1 KRT16P2 DNAH6 ERLN TACSTD2 SPAG6 DRC7 RP11-481N16.1 RSPH1 CFAP43 VWA3A OR8R1P CAPSL MMP10 RP11-689E3.2 CCDC60 HYDIN FAM81B NFKBIA CIMIP2B SFTPB RP11-141C7.3 CYP2B7P
PLEKHS1 RP1-4G17.5 RHOXF1 SPAG17 SAXO2 SFTPA1 TUBA4B DLEC1 RP11-129G17.2 MAP3K19 ECT2L GPRC5A CDHR3 BPIFB1 NEURL3 CFAP77 AC104978.1 CIMIP1 SNTN GPRC5C DNAH12 DNAH9 CYP4F29P DNAAF1 PTPRH
CLXN SPEF2 DNAH3 ENKUR RP11-639F1.3 SOWAHB AC114812.9 CAPN8 CYP2C8 CFAP45 C11orf16 KLHL32 ZDHHC11B CENPUP2 MYO5B CCDC17 LRGUK HNRNPA1P17 OR7E155P PRELID3BP5 RP3-382I10.2 RPS24P14 UQCRFS1P3 OR5P1P C6
DYDC2 AKAP14 AC018641.7 MTCO1P21 KIR2DL4 NANOGP4 ZDHHC20P3 SRSF9P1 ZBBX NCAPGP2 CIBAR2 DSCAML1 CFAP276 RP11-550I15.1 RP11-715G15.2 RNFT1P2 CFAP91 PIH1D2 FOXI1 CFAP206 RP4-735N21.1 RP11-794P6.2 CTSH NUTM2F CYCSP38
TNFAIP3 GAS2L2 GRB7 TNFAIP2 DNAH11 CYMP KIAA0825 FANK1 TCP11X2 OR7E37P CFAP73 COQ10A CA10 LRRC18 MAPK15 PRDX3P4 KB-1562D12.3 CFAP99 CFAP100 DCDC1 DNAH10 MORN5 NME8 RP11-434C1.6 OR10D1P
CFAP126 OR7E36P FOXJ1 RPL21P54 UPK3A MALL HMGB1P23 AC069513.1 DNAI1 CNTN5 ENO4 ZSCAN5DP RP11-366L18.1 LRRC46 HNRNPDP1 OR52B4 CFAP58 TTC9 CFAP210 CCDC33 KATNBL1P6 DUXAP1 IL5RA RPL7P32 LRRC23
AC073464.11 VSIG2 ANKDD1B DTX2P1 TCP11X1 DNAAF3 EGFEM1P CCDC180 THAP12P7 PLAAT4 LRRIQ1 PRSS22 MRPL42P4 MS4A15 LRRC10B CNTNAP3P2 AQP4 PTPRT DNAH7 UBXN10 DNAI2 SERPINB1 RP11-311B14.1 SETP14 NEDD9
CTAGE15 NUS1P2 RP11-428G5.6 TPT1P3 CYP4B1 CIMAP1B RHPN2 ARX ADGB RP11-886H22.1 P2RY2 OR4C4P RPEL1 CXCL16 MRPS36P4 DNAI4 TPT1P12 HBEGF CTC-441N14.4 SPCS2P3 MS4A8 SPATS1 CCDC39 RGS22 GPX2
CH507-9B2.1 OR52H2P HSP90AB3P PRR15 AC007875.2 STOX1 CEACAM7 KNDC1 CR392000.1 ADIRF ZMYND15 RP11-691N7.6 MMP28 NXF2B CTC-535M15.1 TSPAN1 ARL14 KDM6B RP11-255E6.5 CLEC18B RP5-1092L12.2 OR2W2P LTF RNF19B ARMC3
RP11-1280N14.3 RP4-635A23.3 SERPINB11 RP3-407E4.3 UPK3B RP11-748H22.2 FAM216B SLC9C2 CFAP52 C6orf118 GJB4 DOC2A PTRH1 ABHD17AP1 PWWP3B RNF224 RHCG SAMD9 IL23A RASSF10 TMCC3 ROPN1L KRT13 ITPKC HCG27
